# Coffin-Lowry syndrome

Organism: Rattus norvegicus
Source: Alliance of Genome Resources disease annotations
Evidence codes: IEA electronic annotation

A syndrome that is characterized by skeletal malformations, growth retardation, hearing deficit, paroxysmal movement disorders, and cognitive impairment in affected males and some carrier females, and has material basis in mutation in the RSK2 gene on chromosome Xp22.

Associated genes (4):
- Rps6ka1 (ribosomal protein S6 kinase A1): implicated via orthology, IEA based on S6kII (Dme)
- Rps6ka2 (ribosomal protein S6 kinase A2): implicated via orthology, IEA based on S6kII (Dme)
- Rps6ka3 (ribosomal protein S6 kinase A3): implicated via orthology, IEA based on RPS6KA3 (Hsa), Rps6ka3 (Mmu), S6kII (Dme)
- Rps6ka6 (ribosomal protein S6 kinase A6): implicated via orthology, IEA based on S6kII (Dme)

Identifier: DOID:3783
Synonyms: CLS; Coffin syndrome; mental retardation with osteocartilaginous abnormalities
Parent terms: is a X-linked dominant disease; is a syndrome; is a X-Linked Intellectual Developmental Disorders
